GO term: zinc ion binding
Species: Escherichia coli K-12
Database: Gene Ontology annotations
Description: Binding to a zinc ion (Zn).
Identifier: GO:0008270
Synonyms: zinc binding; Zn binding
Parent terms: is a transition metal ion binding
Aspect: molecular function
Evidence codes: IBA biological aspect of ancestor; IDA direct assay; IEA electronic annotation; IMP mutant phenotype; IPI physical interaction; ISM sequence model; ISS sequence or structural similarity; RCA reviewed computational analysis

Genes annotated directly (120):
- ulaF (L-ribulose-5-phosphate 4-epimerase UlaF): enables, ISS; IEA
- nagA (N-acetylglucosamine-6-phosphate deacetylase): enables, IDA PMID:16630633; IDA PMID:17567047; IDA PMID:17567048
- argE (acetylornithine deacetylase): enables, IDA PMID:10684608; IEA
- sgbE (L-ribulose-5-phosphate 4-epimerase SgbE): enables, IEA; ISS
- tadA (tRNA adenosine(34) deaminase): enables, IDA PMID:16700551; IEA
- rhaA (L-rhamnose isomerase): enables, IDA PMID:10891278
- iscU (scaffold protein for): enables, IDA PMID:24917298
- Hsp33: enables, IDA PMID:10976105
- casA (type I-E CRISPR system Cascade subunit CasA): enables, IDA PMID:25103409
- queD (6-carboxy-5,6,7,8-tetrahydropterin synthase): enables, IDA PMID:19231875
- pdxA (4-hydroxythreonine-4-phosphate dehydrogenase): enables, IDA PMID:12896974; IEA
- rplB (50S ribosomal subunit protein L2): enables, IDA PMID:11985624
- pyrI (aspartate carbamoyltransferase, PyrI subunit): enables, IDA PMID:4550953
- tgt (tRNA-guanine transglycosylase): enables, IDA PMID:7893665
- cysS (cysteine--tRNA ligase): enables, IDA PMID:12032090; IPI with zinc(2+) PMID:12662918; IEA
- yacG (DNA gyrase inhibitor YacG): enables, IDA PMID:12211008; IEA
- nanQ (N-acetylneuraminate anomerase): enables, IDA PMID:33895133
- ppa (inorganic pyrophosphatase): enables, IDA PMID:11985624; IDA PMID:22094925
- hypF (carbamoyl--): enables, IDA PMID:22153500; IEA; IBA
- aroB (3-dehydroquinate synthase): enables, IDA PMID:2514789
- rlmA (23S rRNA m(1)G745 methyltransferase): enables, IDA PMID:14999102
- pepD (peptidase D): enables, IDA PMID:22094925
- amiD (N-acetylmuramoyl-L-alanine amidase D): enables, IDA PMID:17526703
- thiF (sulfur carrier protein ThiS adenylyltransferase): enables, IDA PMID:15896804
- glpK (glycerol kinase): enables, IDA PMID:8170944
- ydjI (L-glycero-L-galacto-octuluronate-1-phosphate aldolase): enables, IDA PMID:31322866; IEA
- htpX (protease HtpX): enables, IDA PMID:16076848; IDA PMID:1826904; IEA
- dnaG (DNA primase): enables, IDA PMID:1511009; IEA
- tsf (protein chain elongation factor EF-Ts): enables, IDA PMID:11985624
- fur (DNA-binding transcriptional dual regulator Fur): enables, IDA PMID:11985624; IBA
- slyD (FKBP-type peptidyl-prolyl cis-trans isomerase SlyD): enables, IDA PMID:22047179; IDA PMID:8300624
- rplM (50S ribosomal subunit protein L13): enables, IDA PMID:11985624
- gltX (glutamate--tRNA ligase): enables, IDA PMID:8218204; IEA
- rpmE (50S ribosomal subunit protein L31): enables, IDA PMID:22196016
- zntR (DNA-binding transcriptional activator ZntR): enables, IDA PMID:10608803; IEA
- znuA (Zn(2(+)) ABC transporter periplasmic binding protein): enables, IDA PMID:17306297; IDA PMID:17399739
- yeiR (zinc-binding GTPase YeiR): enables, IDA PMID:22511334; IBA
- yrdA (hexapeptide repeat-containing protein YrdA): enables, IDA PMID:22868757
- phoA (alkaline phosphatase): enables, IDA PMID:14487220; IDA PMID:3910843
- hypA (hydrogenase 3 Ni(2(+)) incorporation protein HypA): enables, IDA PMID:15995183; IBA; IEA
- idi (isopentenyl-diphosphate Delta-isomerase): enables, IDA PMID:16939278
- dnaK (chaperone protein DnaK): enables, IDA PMID:11985624
- can (carbonic anhydrase 2): enables, IDA PMID:11316870; IDA PMID:22094925; IEA
- pta (phosphate acetyltransferase): enables, IDA PMID:11985624
- metG (methionine--tRNA ligase): enables, IDA PMID:6794600
- bepA (beta-barrel assembly-enhancing protease): enables, IDA PMID:30521812; IEA
- ispF (2-C-methyl-D-erythritol 2,4-cyclodiphosphate synthase): enables, IDA PMID:11829504
- iadA (isoaspartyl dipeptidase): enables, IDA PMID:12718528; IDA PMID:12946361
- lpxC (UDP-3-O-acyl-N-acetylglucosamine deacetylase): enables, IDA PMID:10026271
- kduI (5-dehydro-4-deoxy-D-glucuronate isomerase): enables, IDA PMID:32179131; IEA
- allC (allantoate amidohydrolase): enables, IDA PMID:17362992
- zinT (metal-binding protein ZinT): enables, IDA PMID:19377097; IEA
- yqhD (NADPH-dependent aldehyde reductase YqhD): enables, IDA PMID:15327949
- ribA (GTP cyclohydrolase 2): enables, IDA PMID:12392559; IEA
- rpsB (30S ribosomal subunit protein S2): enables, IDA PMID:11985624
- def (peptide deformylase): enables, IDA PMID:11985624; IDA PMID:7896716; IDA PMID:8244948
- mutM (DNA-formamidopyrimidine glycosylase): enables, IDA PMID:8473347; IEA
- cynT (carbonic anhydrase 1): enables, IDA PMID:1740425; IEA
- tdh (threonine dehydrogenase): enables, IDA PMID:2007567; IEA
- accD (acetyl-CoA carboxyltransferase subunit beta): enables, IDA PMID:16460018; IDA PMID:19965770; IEA
- hypB (hydrogenase isoenzymes Ni(2(+)) incorporation protein HypB): enables, IDA PMID:18942856; IBA
- ptrA (protease 3): enables, IDA PMID:1733942
- galT (galactose-1-phosphate uridylyltransferase): enables, IDA PMID:7727423; IEA
- mpaA (murein tripeptide amidase A): enables, IDA PMID:22970852; IEA
- araD (L-ribulose-5-phosphate 4-epimerase AraD): enables, IDA PMID:11732896; IEA
- hemB (porphobilinogen synthase): enables, IDA PMID:8424649; IDA PMID:8439296
- dnaJ (chaperone protein DnaJ): enables, IDA PMID:11985624; IMP PMID:12941935; IDA PMID:8662861; IEA
- codA (cytosine/isoguanine deaminase): enables, IDA PMID:21545144
- nei (endonuclease VIII): enables, IDA PMID:16145054; IEA
- nrdD (anaerobic ribonucleoside-triphosphate reductase): enables, IDA PMID:19381696
- lpd (lipoamide dehydrogenase): enables, IDA PMID:11985624
- gatD (galactitol-1-phosphate 5-dehydrogenase): enables, IDA PMID:22979983; IEA
- tldD (metalloprotease subunit TldD): enables, IDA PMID:28943336
- ileS (isoleucine--tRNA ligase): enables, IDA PMID:8286369; IEA
- kbaY (tagatose-1,6-bisphosphate aldolase 1): enables, IDA PMID:11940603; IEA
- msrB (methionine sulfoxide reductase B): enables, IDA PMID:16251365; IEA
- guaD (guanine deaminase): enables, IDA PMID:10913105; IEA; IBA
- tapT (tRNA 3-amino-3-carboxypropyltransferase): enables, IDA PMID:31863583
- thrS (threonine--tRNA ligase): enables, IMP PMID:10319817; IDA PMID:8340367
- zur (DNA-binding transcriptional repressor Zur): enables, IBA
- gloB (hydroxyacylglutathione hydrolase GloB): enables, IDA PMID:17196158
- rpsQ (30S ribosomal subunit protein S17): enables, IDA PMID:11985624
- ftsH (ATP-dependent zinc metalloprotease FtsH): enables, IDA PMID:7781608; IEA; ISM PMID:7781608
- yrdD (putative DNA topoisomerase): enables, IDA PMID:24469504
- radD (DNA repair helicase RadD): enables, ISM PMID:31035307
- ycdX (zinc-binding phosphatase YcdX): enables, IDA PMID:12661000; IEA; IBA
- eutL (putative structural protein, ethanolamine utilization microcompartment): enables, IDA PMID:20851901
- cdd (cytidine/deoxycytidine deaminase): enables, IDA PMID:1567863; IDA PMID:8289286; IEA
- php (putative hydrolase): enables, IDA PMID:9548740; IEA
- gluQ (glutamyl-Q tRNA(Asp) synthetase): enables, IDA PMID:24505021; IEA; ISS PMID:15003446
- folE (GTP cyclohydrolase 1): enables, IDA PMID:11087827; IEA
- ycjQ (D-guloside 3-dehydrogenase): enables, IDA PMID:30742415
- amiA (N-acetylmuramoyl-L-alanine amidase A): enables, IDA PMID:19957935; RCA PMID:19957935
- nudC (RNA decapping hydrolase): enables, IDA PMID:27428510; IDA PMID:27561816; IEA
- dgcZ (diguanylate cyclase DgcZ): enables, IDA PMID:23769666
- trxC (thioredoxin 2): enables, IDA PMID:12952960
- pyrC (dihydroorotase): enables, IDA PMID:6142052; IEA
- secA (protein translocation ATPase): enables, IDA PMID:10213615
- ahr (NADPH-dependent aldehyde reductase Ahr): enables, IDA PMID:22094925; IEA
- fucA (L-fuculose-phosphate aldolase): enables, IDA PMID:10821675; IDA PMID:11054289; IEA
- gmhB (D-glycero-beta-D-manno-heptose-1,7-bisphosphate 7-phosphatase): enables, IDA PMID:20050614; IDA PMID:20050699
- zraP (signaling pathway modulator ZraP): enables, IDA PMID:22094925; IDA PMID:26438879; IDA PMID:9694902
- glyA (serine hydroxymethyltransferase): enables, IDA PMID:11985624
- pqqL (periplasmic metalloprotease): enables, ISM PMID:31613892
- frmA (S-(hydroxymethyl)glutathione dehydrogenase): enables, IDA PMID:1731906; IEA; IBA
- dapE (succinyl-diaminopimelate desuccinylase): enables, IDA PMID:3276674; IEA
- hybF (hydrogenase maturation protein HybF): enables, IDA PMID:15090500; IBA; IEA
- alaS (alanine--tRNA ligase/DNA-binding transcriptional repressor): enables, IDA PMID:1712632; IEA
- fbaA (fructose-bisphosphate aldolase class II): enables, IDA PMID:11985624; IDA PMID:8436219; IEA; IBA
- sodC (superoxide dismutase (Cu-Zn)): enables, IDA PMID:9405149
- recQ (ATP-dependent DNA helicase RecQ): enables, IMP PMID:15292213
- adhP (ethanol dehydrogenase/alcohol dehydrogenase): enables, IDA PMID:23832197; IEA
- allB (allantoinase): enables, IDA PMID:12486048; IEA
- gldA (L-1,2-propanediol dehydrogenase/glycerol dehydrogenase): enables, IDA PMID:30839292
- yjiA (P-loop guanosine triphosphatase YjiA): enables, IBA
- metH (cobalamin-dependent methionine synthase): enables, IDA PMID:9398304; IEA
- mmuM (homocysteine S-methyltransferase): enables, IDA PMID:26564203; IEA
- ydaE (zinc-binding protein): enables, IDA PMID:12207707
- ada (DNA-binding transcriptional dual regulator/DNA repair protein Ada): enables, IDA PMID:1581309; IEA
- ackA (acetate kinase): enables, IDA PMID:11985624

Genes annotated directly: enables, IEA (46):
ybiI, nagK, lgoD, yajD, mtfA, astE, uvrA, mcrA, pepT, rpmJ, gmhA, clpX, yphC, yehQ, queC, pdxK, ybdR, nfo, pepN, qorA, ddpX, ribD, tdk, gatY, ygiD,
ydjL, manA, nanK, metE, rspB, flhC, hchA, rbn, yahK, priA, sgbU, rne, hisD, ybeY, thiC, ydjJ, rpoC, yggI, add, dksA, nrdR

Complexes and other annotated entities (2):
- Endopeptidase ClpAP complex: enables, IPI PMID:19368884
- Endopeptidase ClpXP complex: enables, IDA PMID:19368884
